PMC6547541-13059 2019 1713 MOESM2 ESM.xlsx-Clo UP-Unnamed 30
Homo sapiens, Enrichr library Rummagene signatures

Study: PMC6547541
Set type: gene sets mined from supplementary tables of open-access papers
Resource: https://rummagene.com/

Labelled up (16):
- CARMIL2 (capping protein regulator and myosin 1 linker 2)
- RAP1GAP2 (RAP1 GTPase activating protein 2)
- RGS11 (regulator of G protein signaling 11)
- RUFY3 (RUN and FYVE domain containing 3)
- SGSM1 (small G protein signaling modulator 1)
- SLC12A5 (solute carrier family 12 member 5)
- SLC25A5 (solute carrier family 25 member 5)
- SLC8A2 (solute carrier family 8 member A2)
- SNCG (synuclein gamma)
- SOX4 (SRY-box transcription factor 4)
- TNF (tumor necrosis factor)
- TNK2 (tyrosine kinase non receptor 2)
- TSPAN2 (tetraspanin 2)
- TXK (TXK tyrosine kinase)
- VEGFB (vascular endothelial growth factor B)
- ZFYVE21 (zinc finger FYVE-type containing 21)
